spondyloepiphyseal dysplasia, Holling type
Homo sapiens, Rat Genome Database disease ontology annotations

A spondyloepiphyseal dysplasia characterized by disproportionate short stature and abnormalities of both the axial and appendicular skeleton with epiphyseal anomalies most prominent that has material basis in homozygous mutation in the BNIP1 gene on chromosome 5q35.

Identifier: DOID:0070825
Synonyms: SEDH
Parent terms: is a autosomal recessive disease; is a spondyloepiphyseal dysplasia
Evidence codes: IAGP association of genotype and phenotype

Genes annotated directly (1):
- BNIP1 (BCL2 interacting protein 1): IAGP from OMIM
